# propionic acidemia

Organism: Caenorhabditis elegans
Source: Alliance of Genome Resources disease annotations
Evidence codes: IEA electronic annotation; IMP mutant phenotype

An organic acidemia that involes a nonfunctional propionyl CoA carboxylase affecting conversion of amino acids and fats into sugar for energy.

Associated genes (3):
- pccb-1 (Propionyl-CoA carboxylase beta chain, mitochondrial): implicated via orthology, IEA based on PCCB (Hsa)
- pcca-1 (Propionyl-CoA carboxylase alpha chain, mitochondrial): implicated, IMP PMID:16843692 | implicated via orthology, IEA based on PCCA (Hsa), Pcca (Mmu)
- glct-3 (Galactosylgalactosylxylosylprotein 3-beta-glucuronosyltransferase): implicated, IMP (ww63) PMID:32857789; IMP (ww62) PMID:32857789

Identifier: DOID:14701
Synonyms: hyperglycinemia with ketoacidosis and leukopenia; ketotic glycinemia; ketotic glycinemias; ketotic hyperglycinemia; ketotic hyperglycinemias; ketotic II glycinemia
Parent terms: is a organic acidemia; is a amino acid metabolic disorder
